Organism: Rattus norvegicus
Source: Gene Ontology annotations
Aspect: biological process
Evidence codes: IDA direct assay; IEA electronic annotation; IEP expression pattern; IMP mutant phenotype; ISO sequence orthology

Genes annotated directly (6):
- Mdga1 (MAM domain containing glycosylphosphatidylinositol anchor 1): involved in, IDA (occurs in glutamatergic synapse; occurs in hippocampal formation) PMID:35532105; IMP (occurs in glutamatergic synapse; occurs in hippocampal formation) PMID:35532105; IEA
- Sdc2 (syndecan 2): involved in, IDA (occurs in glutamatergic synapse; occurs in hippocampal formation) PMID:9971750; IMP (occurs in glutamatergic synapse; occurs in hippocampal formation) PMID:9971750
- Nrg2 (neuregulin 2): involved in, IDA (occurs in glutamatergic synapse; occurs in hippocampal formation) PMID:26674872; IMP (occurs in glutamatergic synapse; occurs in hippocampal formation) PMID:26674872
- Igsf9 (immunoglobulin superfamily, member 9): involved in, IDA (occurs in glutamatergic synapse; occurs in hippocampal formation) PMID:15340156; IMP (occurs in glutamatergic synapse; occurs in hippocampal formation) PMID:15340156
- Mdga2 (MAM domain containing glycosylphosphatidylinositol anchor 2): involved in, IDA (occurs in glutamatergic synapse; occurs in hippocampal formation) PMID:35532105; IMP (occurs in glutamatergic synapse; occurs in hippocampal formation) PMID:35532105; IEA
- Camk2b (calcium/calmodulin-dependent protein kinase II beta): involved in, IDA (occurs in glutamatergic synapse; occurs in hippocampal formation) PMID:17404223; IEP (occurs in glutamatergic synapse; occurs in hippocampal formation) PMID:17404223; IMP (occurs in glutamatergic synapse; occurs in hippocampal formation) PMID:17404223

Genes annotated directly: involved in, IEA; ISO (6):
Adgrb3, C1ql2, Disc1, Nefl, Sema7a, Vps35

Genes annotated directly: involved in, ISO (13):
- Ago2 (argonaute RISC catalytic component 2)
- Clstn1 (calsyntenin 1)
- Cntnap1 (contactin associated protein 1)
- Dab1 (DAB adaptor protein 1)
- Dlgap4 (DLG associated protein 4)
- Fgf22 (fibroblast growth factor 22)
- Fgf7 (fibroblast growth factor 7)
- Nrn1 (neuritin 1)
- Reln (reelin)
- Rock1 (Rho-associated coiled-coil containing protein kinase 1)
- Rock2 (Rho-associated coiled-coil containing protein kinase 2)
- Snx27 (sorting nexin 27)
- Ywhaz (tyrosine 3-monooxygenase/tryptophan 5-monooxygenase activation protein, zeta)

Further genes annotated to more specific terms (9):
- Anapc2 (anaphase promoting complex subunit 2)
- Arhgef15 (Rho guanine nucleotide exchange factor 15)
- Cdc20 (cell division cycle 20)
- Dab2ip (DAB2 interacting protein)
- Hnrnpk (heterogeneous nuclear ribonucleoprotein K)
- Neurl1 (neuralized E3 ubiquitin protein ligase 1)
- Neurod2 (neuronal differentiation 2)
- Nfatc4 (nuclear factor of activated T-cells 4)
- Nrxn1 (neurexin 1)

GO term: regulation of synapse maturation
Any process that modulates the extent of synapse maturation, the process that organizes a synapse so that it attains its fully functional state.
Identifier: GO:0090128
Parent terms: is a regulation of developmental process; is a regulation of synapse organization
Regulates: regulates synapse maturation
Child terms with annotated genes: positive regulation of synapse maturation (9); negative regulation of synapse maturation (3)
